Organism: Xenopus laevis
Source: Gene Ontology annotations
Aspect: biological process
Evidence codes: IEA electronic annotation; ISS sequence or structural similarity

Genes annotated directly (2):
- gmds.L (GDP-mannose 4,6-dehydratase L homeolog): acts upstream of or within, ISS; IEA
- gmds.S (GDP-mannose 4,6-dehydratase S homeolog): acts upstream of or within, IEA

GO term: 'de novo' GDP-L-fucose biosynthetic process
The chemical reactions and pathways resulting in the formation of GDP-L-fucose from GDP-D-mannose via GDP-4-dehydro-6-deoxy-D-mannose, requiring the functions of GDP-mannose 4,6-dehydratase (EC:4.2.1.47) and GDP-L-fucose synthase (EC:1.1.1.271).
Identifier: GO:0042351
Synonyms: 'de novo' GDP-L-fucose anabolism; 'de novo' GDP-L-fucose biosynthesis; 'de novo' GDP-L-fucose formation; 'de novo' GDP-L-fucose synthesis; GDP-L-fucose biosynthesis, de novo pathway; GDP-L-fucose biosynthetic process, de novo pathway
Parent terms: is a GDP-mannose metabolic process; is a GDP-L-fucose biosynthetic process
